Organism: Homo sapiens
Source: Harmonizome dataset HPA Tissue Protein Expression Profiles
Set type: tissue
Association: protein-tissue associations by differential expression of protein across tissues
Measurement: protein expression by immunohistochemistry

High expression (1987):
CNKSR2, MED12L, CCT6B, OLIG3, AGTPBP1, KPNB1, NECTIN2, SAT1, PANK1, PANK3, MAGEA8, XPO7, PWWP3B, RIOK1, PRKACA, PSMA5, CEP89, VPS13A, PHAF1, NME8, PGPEP1L, SEPTIN14, TSN, ZNF564, SLC71A2,
DKK3, ANKIB1, SLCO6A1, ZNF784, ZNF248, MIR6859-2, NUP62CL, TBKBP1, PSMD10, KRTAP22-2, ZNF280C, PGGT1B, MUCL1, VPS37A, VPS50, MYC, HS1BP3, LMF1, RECQL, CLSTN3, ATP6V0A2, NSF, AKAP12, BNC2, TTF2,
HDGFL3, NXF3, STT3B, EEF1AKMT2, TACC2, MTERF2, FBXO6, NFKBIL1, MAGEF1, PRPSAP2, SARS2, REPS2, ME3, PPP1R2, TSNAX, TCL1B, DMRTB1, ZPBP, INSL6, LRRC37A3, CT45A3, YBX2, UBA6, SYNGR4, C12orf56,
C2orf42, IRGC, PAGE1, TNP1, ADAM2, PRM2, HDGFL1, UBQLN3, DKKL1, ERICH6, RBMXL3, RBMXL2, DAZL, ACRV1, DPEP3, LRRC36, BOLL, PRSS50, BPIFA3, CREM, DDX4, SOX30, MAGEC1, RBMY1A1, SPACA4,
SPACA5, SPACA1, SPACA3, LUZP4, RBMY1B, RBMY1F, RBMY1D, CBY2, ACTL7B, ACTL7A, ZPBP2, H2BC1, ESX1, SYCP3, GARIN3, CABS1, EQTN, VCX2, TEX44, AKAP4, ACTRT3, FAM170A, RHOXF2, TEX101, DMC1,
CABYR, SAA4, VCX3B, VCX3A, FMR1NB, TRIP13, OPRM1, OR4D5, ZNF843, PNMA5, HMGB4, HSF2, VCX, HORMAD2, AHSA1, OR10G3, ARHGEF10, SERGEF, ASB8, TTC23L, PDRG1, ADH5, ULBP1, GLI1, NAGLU,
G0S2, TSPYL6, IZUMO1, MAGEB1, NAXD, LRRC56, USP8, CBLL2, HELZ, PARP16, CXCR1, SAE1, GABBR1, SIGLEC9, TBCEL, LINC02870, RPRD2, SHCBP1L, LRRC37A, PUS7, NT5M, TSPYL5, FEM1B, CHEK1, RIMBP3C,
TKTL1, HEPHL1, TDRKH, ZNF251, DUS2, CYB5R3, DDHD1, SAGE1, PRND, MAGEC2, TXNDC2, CAPN11, CYP51A1, CDC45, MFSD12, PRKAR1B, PPIP5K1, SSRP1, MAN2C1, CTAG1A, EED, HOGA1, LRRC49, EIF3M, DLEU7,
SYCE2, FAM86B2, FAM86B1, EEF2KMT, ELAC1, PSMD4, DOCK10, ASB9, RNF125, IPPK, ST3GAL4, RANGRF, CALHM1, PIAS4, RASGRP4, C4orf33, KIAA1210, ACLY, SH3GL3, FABP12, MARVELD3, MTURN, ZNF597, PRKAR1A, CLRN1,
MAGEA4, CGB7, GOLGA6C, GOLGA6B, CRYBB2, SERPIND1, PASD1, LDHC, SMC1B, FCGRT, ACTRT2, MDGA1, UBAC2, PMCH, SPATA4, SPATA20, BEND2, INSL3, ARHGAP28, PRKAR2B, BCL2L12, SOD2, NSFL1C, GPR153, MYL10,
KRTAP15-1, GFUS, VCY, APOBEC4, TMEM86A, KBTBD4, HSD17B6, LSM3, PRSS53, PLG, KRT10-AS1, ZNF347, GTSF1L, SUPT16H, FAM24A, FAM24B, ABCD4, FAM25C, FAM25A, ZCCHC4, KCNG4, PPT2, PRDX4, CERS3, CTTNBP2,
OR1L3, TMEM132D, CIMIP6, PLEKHG4, GYG1, MAGEA1, KPNA1, RTL9, IDI2, AFM, C1orf56, RNF181, MZT2A, MZT2B, BIRC2, CACNG4, GLIPR1L1, TEX264, SLC25A26, ZNF529, XKR9, PADI1, THSD7A, ZNF717, GKAP1,
NMRK2, CA5B, PHF19, SERPINF1, ZNF800, ADAM12, HSPA4L, CACNG8, RSPH6A, TCP1, BEND5, C3orf70, SEC63, PNMA1, SEH1L, G6PD, TCP11X2, IGF2BP1, TCP11, EZHIP, MRGBP, ORC2, TMEM220, PPFIA1, C10orf67,
SLC35G2, AP1S2, FAF1, CCDC73, SSBP1, SIPA1L1, ALDH1L1, GSTM3, HCRTR1, PTBP2, REEP1, CNBD1, ADGRA1, JAG2, C6orf62, NECTIN3, ZNF527, OR11H2, OR11H1, NDUFAF7, PROKR2, COX8C, NR1H2, ABRAXAS1, SMIM21,
TMCC2, RANBP9, GTSF1, ZNF789, EARS2, ACRBP, ADAM23, GCSAM, NKAIN3, USP13, ZRANB1, EMC2, TDRD1, TMEM234, NUTM1, DNMT3B, CSGALNACT2, KIAA0408, KMT2B, APCS, ART3, MXRA7, MBOAT7, SARM1, DEPDC5,
CNNM1, NEK11, CCDC85C, TSC2, CLDN11, ISM1, AARS1, PEX3, ARL6IP5, MVD, ZNF408, ZNF568, TMCO5A, NR2E1, MFF, CRISP2, SPOCD1, SLC38A5, WDR18, C19orf33, RLF, HPDL, SNIP1, CSTF2T, CEP192,
ANKK1, PARS2, TEX29, OR1S1, OR1S2, ARHGAP5, RNF146, DNAJC22, GLI4, ORC1, TRIM55, ATF7, USP5, GCAT, GLRX3, LIPE, FOXN1, EPYC, ARHGAP9, METRNL, GAGE12C, GAGE13, GAGE10, GAGE7, GAGE12H,
GAGE12I, GAGE12B, GAGE12G, GAGE2E, BRD1, EPHB3, ANKZF1, DYNLRB1, MAGEE1, LURAP1L, IQCN, BAZ2B, SFXN3, LOC102725415, GRB14, TEX12, TBC1D9, MFAP3L, TRPV4, MGAT4D, ZNF875, HSPA1L, NDUFB2, TFE3, SHKBP1,
KIF15, TCEAL3, TCEAL6, TCEAL5, SLC9B1, SGF29, SAMTOR, ST13, MNAT1, GPX7, GEN1, AVPR2, SMU1, PIN4, CFAP61, ATP6V1B2, NPLOC4, SLC2A8, NPHP3, CDH5, AMFR, FANCI, MRC2, NUDT22, SORT1,
SUSD6, KCNK16, PTCHD3, FAM13B, ELK3, CHCHD5, CXCL13, MED10, LOC102723452, LY6G6F, OR10A7, OTOGL, THAP5, CHST3, CYB5D2, DNTTIP2, RNF103, OTUB2, CFAP97D1, ANKRD53, PSMC4, FAM209A, BEX3, FDXR, RBP1,
ARID5B, UBE2O, SLC25A24, EHBP1, FDFT1, CMTR1, CFAP47, ACSBG2, PLSCR4, OR10S1, RIBC1, PTGES, XYLT2, FNDC7, BCL2L10, MEGF6, SGO2, GPX1, PSMD11, IPO9, PTPRH, RNASEH1, OSBPL8, UPF3A, BRS3,
WIPI2, RNF139, DEGS1, ZNF285, C5, UIMC1, INHA, CGRRF1, DLC1, TBATA, ENTPD7, SUN5, GPC1, WBP2NL, TCEAL1, MXD1, DCDC2C, RAB32, GNS, HSD17B13, PATE4, TRPM2, CCS, ACE2, FGF4,
AEBP2, PIGY, H1-7, RAD54B, SLC10A4, LSM7, MPI, MMEL1, PCDHB2, MOAP1, NTF3, NAP1L2, MAEL, LDAH, ZNF397, SLC44A5, NIBAN3, ZNF776, GPX4, PARK7, JAM3, HMOX2, ESYT1, AAMDC, IGF2R,
VMA21, SERPINB9, MSS51, IZUMO4, PLCL1, WFDC9, DENND4C, PDP1, FBXO24, IFT25, NADK2, SLC29A3, DTHD1, CARF, IDH1, CLPB, MSMO1, ZNF177, GSTZ1, CALR3, DEFB121, PCYOX1L, ME1, TBC1D21, PPP2R1B,
PLBD2, PAGR1, CTXN2, ALDH9A1, AXL, OAS3, FZD8, RALGAPA1, USO1, SPCS3, ZMYND11, FGF10, COA5, PDCD7, ZBTB43, CHRM1, N4BP3, USP45, ATP1B4, OTULIN, RERE, ALX1, PTPRQ, RDX, EXOG,
CYP20A1, HES6, DPF1, PNRC1, CLDN22, PDILT, SAT2, STK31, GLYATL3, ABCB6, HAGH, PUS3, ZDHHC6, SIRAL2, AGAP1, CYB5R2, RNGTT, SPACA9, SLC35F6, LSM14B, MTBP, RAD17, TRAIP, VNN2, SOS2,
RAB35, ECI2, NFIC, CACNG7, WFS1, F2R, RNASEH2C, HYCC2, KCNQ4, IGFLR1, DHX40, MAGI3, TRAPPC4, CAMK4, DHX35, SPESP1, SAPCD2, EFNA5, RNF10, OTOP2, PCSK7, PTGIS, ALDH7A1, MS4A10, GDAP1,
IDNK, SEL1L2, MBD3L1, MIRLET7BHG, RETREG3, MCTP1, ANKFN1, ARID3A, DOK6, LRRC3, CUL9, GIMAP5, ERLIN2, GNRH2, POLR2J2, POLR2J3, POLR2J, ANGPTL2, PANK2, PIWIL1, OSGIN1, MAF, STC1, TOMM34, PMM2,
PPP1R14A, CACNA1D, PAGE5, PAGE2, PAGE2B, GALNTL5, PLA2G2D, OAZ1, SLC5A9, LMNTD2, CABP7, ATP6AP2, CYB561A3, ZMYM2, PSD2, KLF17, LRRC25, CDH8, SPATA16, CEP290, RSPH9, PRTFDC1, UEVLD, ST6GAL2, GLI3,
MAGEA10, SPARC, THOP1, PGK2, ATE1, FKBP10, CDS2, MFN1, DOCK3, VAT1, NSG1, ZNF516, OIT3, DNAJA2, PPP1R13L, PPM1L, SP7, CRAMP1, BCL7B, UBE2N, TRAFD1, RETREG2, PRSS21, ETNK2, CREB3L4,
GLUL, CASP16P, PLEKHM3, UBE4A, LRTM2, BMERB1, SCGB1D2, ABHD15, MTA1, AIFM1, ABCA3, TRPT1, COA4, REC8, RNF41, OTUD3, HMMR, HEATR5A, ZFP3, MAGI2, ASB13, CTSC, ELK4, SLC35E2A, SNAI3,
LRRC20, LDHAL6B, ASMTL, ASZ1, GPR180, SMURF1, MAGEB5, TMEM140, CHMP2A, ABCA8, TBC1D1, PTGES3L-AARSD1, GSTM2, ANO4, GJA10, PRICKLE4, COPRS, TMED8, VPS35, IL40, SCML1, GFM1, ACSS2, NAA11, SOCS2,
CLEC10A, GDI1, ACSM5, BAG2, SEPTIN12, TMEFF1, MRGPRE, COX14, CHD2, RAPGEF4, PFDN1, DIMT1, IFT140, PSMB1, PCGF5, ELMO1, PLSCR5, CCDC15, UFD1, MAP3K5, ARL13B, ZFYVE9, GOLGA6L2, ALAD, VSIG10,
DIABLO, TMEM219, CACNG3, PRR32, SELENOP, PSAPL1, MRPL27, TMPRSS9, TRIM69, ASPHD1, AGT, TMEM51, PLPP6, ELK1, UCHL3, REEP5, LSM5, LZTFL1, SP6, NMT2, ITGB5, TIGD4, WFDC5, ZMAT1, NUDT9,
GSTA4, SLC25A36, ERICH1, SEMA5A, BIVM, BORCS6, CMC2, ADAMTS14, CCDC89, CETN2, GPBP1, LTA, COG8, ABCC9, IL10RB, RMI2, PGM2, UXS1, ACP1, SMS, ZNF674, SUV39H2, POLI, ADAT3, OLAH,
STBD1, FAM181A, ZNF20, ZSWIM8, ZNF780A, ZNF780B, TPX2, SRSF7, LRPAP1, ASRGL1, MTPN, FOXC1, C9orf40, DENR, ACR, COL10A1, MARCHF4, CFL2, MID1, RAB11A, PCDHA5, ZBTB8A, LRMDA, HERC5, LIN52,
SERPINA6, ANKRD9, PSMD3, SKA3, SPINT3, PTPN21, HAUS7, NR1H4, TMEM115, ING3, STOX2, SAMD7, DPP10, FADS1, GOSR1, NVL, DNAJA1, OPA3, ECPAS, KCNJ1, TREX2, VAMP7, MAGEA11, IFTAP, DNAL4,
ENPP5, LMAN1, SPATA33, UBE2Z, ST3GAL3, PSG8, PSG9, PSG6, PSG4, PSG5, PSG3, PSG1, CACNB4, ACAT2, OSBP, TRIM40, NUDT12, TELO2, UBA7, CLTA, TEKT1, NBR1, ZNF346, HHIP, C12orf43,
CPM, SDHAF3, SIRPD, IGLL5, ASB2, PROS1, CETN1, PID1, KERA, CEP350, ARMCX3, ATP8A2, ANKRD13C, HOXB4, CFAP65, TNFRSF1B, SMIM1, NFS1, MXRA8, JRKL, COA1, DEFB112, ZMYM4, COLGALT1, FEM1C,
AMZ2, SH3TC2, RBFA, NAA80, DNAJB7, RAB25, SNRPD1, DPP7, SHMT1, COX4I2, KCNQ3, TSPAN14, PGAP1, ISYNA1, SMAD5, ZNF507, PRKACB, PGM3, DLL3, H1-8, GDI2, KIF21A, CORO7-PAM16, NDUFAF2, CORO7,
MAS1, TMEM126A, GJD2, LYZL4, NECAP2, CLPP, CFAP77, ZBTB5, RGL2, WT1, ZHX1-C8orf76, C8orf76, KATNA1, PIP5K1A, KRTAP25-1, LYPD6, MIEN1, CAPRIN2, SIL1, CNTFR, SASH1, ZNF786, PAAF1, TRIM36, SNX19,
LRTM3, ARID4B, MON1B, HAUS3, FAM114A2, SPC24, GAS1, GLRX5, MAPK1IP1L, SLURP1, RBM11, PEX26, ZSWIM5, CNTNAP1, FN3KRP, ZGPAT, CXXC5, TM2D3, SRSF9, PLCL2, LFNG, ABCG5, CCDC92, DRAP1, ZNF783,
HIRIP3, LRG1, MYO1H, ARHGAP29, PABPC4, IFT74, PGAM1, PGAM4, IZUMO3, DDX17, TMCO6, CHCHD4, ANXA6, IER3IP1, MAST3, MELTF, SOX15, PPFIBP1, LCN12, HPF1, STAT5B, MVK, ITPRIPL1, SRRM5, RAD21L1,
SCUBE1, SMO, XKR4, CACNA1B, ZNF471, OIP5, FGD1, SFMBT1, RUFY2, RASGRP2, HDHD2, ATP7A, FETUB, VSIR, TMEM64, MIF, TPPP3, NSUN2, TRERF1, TSPY8, TSPY2, TSPY1, TSPY4, TSPY3, TSPY10,
CYP2E1, ATP4A, PRMT7, DPYSL3, USP32, PRSS37, VASN, VAV1, KIF3A, MIOS, RYK, VIM, LRRTM1, MRPL14, ZNF711, ANKLE1, GC, PCNA, DNAI7, KMT5C, CUL1, VWCE, CBX7, FASTKD3, BOLA3,
PRXL2A, LINGO4, MFSD8, P2RY13, DAP, CCNB3, TSEN2, PRDX5, ARMC8, SLC25A12, CCDC127, SFSWAP, CNIH1, CAPN5, CYRIB, RIC8A, LOC101928623, COA7, INTS6L, UCHL1, PEX5L, PDZRN4, CXCL12, WDR93, SERAC1,
LRIG1, MXRA5, FAM110A, CCDC42, DPCD, MIEF2, DDX53, MIEF1, CCDC112, DYDC1, PNO1, TYW3, CLPX, MAG, AP1AR, ATP9A, GJB1, UBL4A, RTN4, CFAP184, FAHD2B, NDUFAF3, PROKR1, PSMD7, GPSM2,
ZCCHC12, C6orf15, RIPK2, RASA3, RGMB, ECT2L, PTHLH, GPR152, WDFY3, CDC25C, TMEM242, TRAPPC14, SPAG6, TPST2, SMC3, DOCK6, SLC39A14, ENAH, MLYCD, FHIP1B, TMEM151B, FICD, PLCXD2, MTG2, METTL23,
LECT2, C9orf50, PSMD6, C4orf50, LDHAL6A, DSE, VAC14, C12orf75, ADCK1, GPRC5C, QTRT1, RTCA, SYT13, ELL3, ECSIT, RPS23, IBA57, HINT1, NOMO2, GLT8D1, NHS, FABP3, GIMAP2, RNASE10, SMARCA1,
GCNA, LCAT, CCKBR, C1orf216, STAT4, MNS1, HADHA, FNDC5, ANKRD23, SH3RF2, ZNF200, BST1, CAMK1, ZC3HAV1L, MTX1, SNX20, ANO9, CD99, C1QB, HACD3, ZNF318, MIER3, ZFPM2, EPHA10, LGSN,
RGS22, TMEM141, GPR156, RAB18, CDC6, ZNF816-ZNF321P, TMBIM1, MBIP, DZANK1, GABRG3, IDI1, UAP1, FAM81A, KPNA2, REEP6, C5orf34, PPIAL4D, PPIAL4G, DPH2, LCMT1, SCO2, DIS3L, BCAP29, CD274, HLTF,
IMPA1, HEXA, COL11A1, ZNF329, HSBP1, RUSF1, RTL6, FGF17, SOFU1, ST3GAL2, NDST2, TYW1, AADACL4, DERL3, GAPT, ESRP2, ASIC3, ARL10, GARIN1A, TXNRD2, PGAM2, SDHAF4, NHLRC3, LRGUK, RPGRIP1,
C1orf210, CHMP1A, TRMT11, ORM1, GIGYF1, MIB2, QTGAL, OR1B1, SSX2, FAM221A, NXPE2, ELMOD2, PCBP1, TMEM102, MTERF4, PRXL2C, LIAT1, SLC26A10P, TEAD4, GPR137B, DMRTC2, ZNF83, GTPBP8, FAM107B, MMS19,
CATSPERD, ZNF341, C10orf55, PPP2R5B, AGA, TAFAZZIN, REEP4, BATF2, CCDC126, ZNF649, MARK1, IDO1, IGSF21, CCDC88A, MMAA, CBX6, RNF111, PTPN14, EDEM1, WHR1, POFUT1, NUP133, RBKS, SLK, AMELX,
AMELY, TLE2, ZNF282, JMJD7, PLA2G4B, JMJD7-PLA2G4B, LINC01555, SYTL5, EIF3L, RAB34, C2orf15, PPP3R2, PPP3R1, HHLA2, ADRM1, HSFX2, CCDC93, POU2AF1, NIT1, CLHC1, TSKS, RNMT, GREB1, ATP13A4, CFC1,
SGSM1, ARHGEF18, CRIP3, PPA1, NCSTN, PRPF6, ARHGEF17, CAMK1D, CUL4B, BMP3, PSMC6, RPL39, ZC3H11D, ERP29, PCDH9, SERP2, SERP1, PEBP1, ENY2, ZDHHC8, EREG, MRPL18, LOC102723386, BBS5, CIMAP1D,
CCDC68, MDK, PSMB11, AADAT, PRMT6, GPR162, PRKN, SLC39A3, PRICKLE1, PBX4, FNTA, NOG, REXO2, SULT2A1, XAF1, CRLF3, SPSB1, AXIN2, MS4A2, TEX30, NOMO1, PZP, ARL8A, TBX10, PKN3,
SCRG1, SMCHD1, ZNF333, PCYT2, NT5DC4, ZNF662, ANKMY2, COG7, GABARAPL1, PABIR2, VIT, MID2, TRIML2, ACADSB, PON2, PPP1R15B, RAB26, RANBP1, FOXO4, LRIT2, SERPINB6, SCNM1, MYOM3, CFAP144, ARHGAP22,
SLFN11, FAM167A-AS1, HSPB8, STAG3, PEPD, TLCD1, SPATA17, PAOX, GASK1B, RTN4R, SLC30A9, ITIH4, EDDM3A, LRWD1, RAI2, TET3, TMEM41B, SLC4A1AP, FBXO7, PDPR, SLC26A4, PDIA3, PALS2, HMGCLL1, ELL,
GMPR, HES2, URB2, CENPH, XPO1, AAAS, VSIG4, CEBPZ, KLRC3, EID1, BAP1, WFIKKN1, ATP13A2, CREBBP, PCED1A, MAGEB4, TNFAIP3, TM7SF3, FREM3, PYGB, KDSR, UBLCP1, TRPV6, CRADD, BTBD9,
TBCA, SDHAF2, IL17RB, CCDC88B, TRIP12, USP15, PDGFC, NEGR1, SMN1, ADAMTS10, SPRY3, TECTA, THAP12, CPT2, UNC13C, PARP12, CRB2, NUP93, ZHX3, STX2, ZW10, RNF17, DEPP1, PC, USP7,
PREB, ITPR1, RAB12, PPHLN1, CBLC, ALG1L1P, CLRN3, KCNH2, WDR64, EIF5A, ANKS6, LEPROTL1, CARD14, APOL5, RBM18, NOC2L, CFAP36, CIAPIN1, SLIRP-OT1, CTDNEP1, KIAA1755, C5orf63, METTL17, SPATA31J1, HDAC6,
SP9, C8orf44-SGK3, SGK3, MVP, MSH4, UBA3, LONP2, LURAP1, RBM3, PCGF1, STARD4, MAS1L, CILP2, SNRNP200, COMMD1, SFXN1, REXO4, WASHC2C, WASHC2A, PSKH2, PRAMEF7, PRAMEF8, C7, SCN4A, FCMR,
CYP4B1, PIK3C2A, TSEN34, DDX43, PM20D2, UGGT2, CNNM3, WNT6, CARHSP1, CRHBP, ATP2B4, FAM169BP, C19orf84, COIL, SAMD13, HAPLN3, LINC01164, RAB20, KIF24, ACSS3, PRDM6, CCDC28A, SYMPK, CHRNB1, TIMM44,
SPOCK2, MSRB1, CDC37L1, SIN3B, CYP11A1, AR, MPG, ANXA5, CCND1, SLC27A6, FAXDC2, AKNAD1, TRPM8, PLS3, COQ10B, GBP4, DCLK3, BRPF3, SYT17, ACADS, PLOD2, INCENP, DYNC2H1, SP140, MANBA,
TRIM54, DPY19L1, TMC5, CCNYL1, UPF3B, PI4KA, BAIAP2L2, GSTA5, GSTA1, GSTA2, GSTA3, ZNF19, U2AF2, RHBDF2, TAS1R3, ROCK2, ADAM32, MARVELD2, SENP3, UBFD1, ZC3H12A, BAX, NOLC1, ACOT7, DNAAF4,
CYTH2, C1QTNF9, C1QTNF9B, SAMHD1, ACTMAP, ORAI3, PCSK6, SLC10A2, GSDME, STK38L, PCDHGB3, DPYSL5, NUP107, TSC22D2, IGF2BP3, CRCP, SLC25A1, SYVN1, PIPOX, PGM1, OR2M4, L3HYPDH, TMEM39B, CFAP53, DFFB,
KANSL1L, POU6F1, CD19, USP9X, PRKAA2, FDPS, RIMBP2, RANBP3, RASL11B, BRME1, SUSD3, CLIP1, HAPLN4, SLCO5A1, MIR224, EXOC1, STXBP6, CALCOCO2, USP16, XPO5, UBE2U, ARMC1, LPIN2, FLVCR2, KCNA6,
VAPA, LYPD2, PPIE, PHF3, MST1, ZC2HC1C, MYG1, LRRC39, ZNF37A, MDM4, PNMA6A, LSM8, RPS4Y1, RPS4X, HMGCS1, ZBTB3, HCCS, NFXL1, LINC02908, PBDC1, C10orf120, ENPP6, TENT4B, OR52E2, HVCN1,
TM4SF5, GJA1, ANO7, ATP1A2, CCDC140, SNHG28, ZDHHC15, TTI1, ZFPM1, TTLL12, EEIG2, TAF7L, DBF4, ACVR1C, IPO5, PRC1, ENTHD1, CPT1A, ITPR3, RTRAF, TIMD4, GAS7, APPL2, RWDD2A, CLCN2,
IST1, RALGDS, DDX46, PRR25, PTTG1IP, DDIAS, MYCBPAP, ARMC3, F7, ZNF652, AP1S1, RAD51, NELFA, TOM1, NODAL, ACVR1, ZMIZ1, FMNL3, NCK1, MEI1, POLR2A, EFNA3, S1PR3, LOC101927562, C1orf185,
POLD1, TRAF6, PDIA5, JMJD4, GPR32, CHPT1, ZNF140, ANO10, CCNP, RHOXF1, CWF19L2, DLK2, FZR1, HK2, FAABTP, DHX38, ACSS1, SAMD4A, TMEM106B, OSGEPL1, ILDR1, DXO, OXSM, BCKDK, GALNT7,
SLC25A20, SPATA31H1, CYP2R1, MRPL34, LIPT2, MTCH2, DOCK11, DSC1, METTL15, HIF3A, FYB2, RPL38, TDRD9, GOT2, RANBP2, TSPAN33, SLC25A17, KLF7, SCAPER, PPP1R3C, NOP2, FRRS1, HOXA5, OR2D3, ADAMTSL1,
FAM217A, ACOT6, ZNF837, LINC01590, SMIM8, PDCD5, VRK1, TIMM13, TMEM114, CFAP92, TDRD12, BCLAF3, CRACD, SERPINH1, SPATA2, LCN8, GRIN1, GDNF, ATP6V1A, SPINK8, USF3, MIS18A, HOXA3, RMC1, CD81,
XKR7, GPR149, TPI1, POU4F3, SLCO2B1, TTF1, TACC3, STX5, IFT43, CD1E, PMF1, RIN3, TMEM151A, CPNE3, VSIG8, SLC50A1, KIF20B, BTN3A1, HIVEP1, PHYHD1, BBIP1, ABLIM3, MOK, MSANTD4, CPT1C,
PDE12, PAF1, TSPAN2, GLT1D1, PLEKHM2, IFT54, SLMAP, CPLANE1, MAP7D3, TSFM, TMEM235, AZI2, SGSM3, SLC6A13, CUTC, AP2M1, SLX4, BAALC, PSMD2, ATG3, PTPA, ASCL4, TOP3A, KCNJ3, CTSF,
TRIM31, F2RL1, TASOR, FSD1, ATG4C, SLC44A3, ACBD4, PCDHGA1, SLC35E1, PCDHA8, ULK4, ZNF219, LRRC14B, SELENOT, CCDC61, ANKRD18A, CHRNB3, ATP6AP1L, WDR47, SNRPD3, MAST2, CDH26, PIP5K1B, MUC15, BORCS5,
NEK1, DDX3Y, HHAT, HSF5, CCT5, HIBADH, TPD52L3, TOMM40L, ADGRE3, IL15, HABP4, PNRC2, GCNT7, EBP, KIFC3, ANKRD18B, PPID, OLFML3, ERI3, MOB3C, MOB3B, MOB3A, ENKD1, OGFOD3, ANP32E,
FIG4, TBC1D22A, ZC3H6, DPPA4, SLC39A2, MTFR2, BTAF1, HS3ST5, RIC8B, TM2D1, LOC100996342, PCSK1, PCARE, TCP11L2, LRP5L, PLEKHS1, GLB1L, COL18A1, TMEM229B, OR4C3, CTSW, SLC46A1, SIRT3, CALM2, NIPSNAP3B,
PLPPR3, SPON2, KCNK17, NIN, CHML, RGS9BP, ADARB2, SLC22A24, OTX2, MIR1915HG, CMYA5, ERLIN1

Low expression (211):
MAP2K6, IQSEC1, SUN2, EPHA7, FOXD3, AKAP13, CIT, SSH3, TMEM177, TANGO2, CCDC170, FAM135B, FRK, LGALS12, TRIM43, UCKL1, BFSP1, LRRFIP1, COL22A1, GPR176, PAK1IP1, LAD1, LOC100652824, KIDINS220, LRRC61,
ZNF695, KAT2B, TRIM47, NMT1, ROBO2, AZIN2, FCHSD2, PCDHB12, PCDHB11, TNS1, TPCN2, IFNAR1, TUBB2A, LINC02897, S100A11, GGA3, PUM2, SMIM29, MAP3K10, SLC25A21, KMT2A, PTGER4, TMEM119, C1GALT1, CD164,
NUCB1, EFNB1, PBX3, LOC100128398, VAV3, XYLT1, SLC1A1, DHRS7, LRBA, FER, PPEF2, WDPCP, SH2D5, ZNF75D, UTP25, DHFR2, MBNL1, EPS15L1, EPB41L4B, RTKN, SMARCA5, RING1, YPEL5, ZNF687, CYREN,
RPL9, CEP112, NLRX1, ATXN7, THADA, GFRAL, LAMTOR2, MCF2L, LOC102724313, FAM231A, FAM231C, SSR4, SLC35F5, C1QTNF12, CDH4, METTL21C, KDM7A, PCDHB14, KDM1A, PKP3, GIN1, RNF220, JUND, RBM12B, AKAP1,
LHFPL4, RP2, TFAP4, KRT9, SACK1B, TMPO, MAN1A2, MRS2, RCC1, RREB1, DMRT2, SNF8, AGGF1, C11orf24, KCNT2, LOC101060835, GASK1A, SULF2, PHLDA1, ERC1, SUPT20H, SMG7, ICMT, KCNJ2, H1-3,
ABRAXAS2, AQP3, CARD10, MAP2K3, CDH1, ID4, RPL19, VANGL1, SYNGR2, SIT1, L1TD1, ATP6V1C1, CCDC157, PPIH, CLDN5, MRPL32, TREM1, SP3, GNL3, MARK2, CEBPB, POTEJ, TBC1D2, MIDEAS, RFC1,
ABITRAM, HSPB1, REPIN1, WDR19, GNRH1, GLT6D1, NREP, SOS1, EEF1D, CFAP157, ACER2, STOML3, ALDH1L2, SRPK3, SCTR, AOC2, KLHL8, SNX11, REXO1, ESS2, FOSL2, ENOX1, RGS10, ZNF185, BCL2L15,
SLC27A2, CD151, LRRC66, EIF4B, ZNF501, TTLL7, EPS8L2, TRIB2, KLF15, FLII, CMTM1, GPT2, DNAH1, RAPGEF5, WDR24, IL36R, MCUB, KIF14, PIWIL3, ZFHX2, SIGLEC8, EPCIP, ALCAM, NDUFB5, JUP,
UBXN10, PPEF1, CCDC158, CCDC28B, REL, HDLBP, PRR29, FAM161A, KCNJ8, FUBP1, GIPC3

Set: testis
A typically paired male reproductive gland that produces sperm and that in most mammals is contained within the scrotum at sexual maturity. (BRENDA Tissue and Enzyme Source Ontology, BTO_0001363)
